Organism: Homo sapiens
Source: DSigDB
Evidence: ChEMBL activity

Targets (4):
- ALDH1A1 (aldehyde dehydrogenase 1 family member A1): Potency 70.8 nM
- CYP3A4 (cytochrome P450 family 3 subfamily A member 4): Potency 15848.9 nM
- EHMT2 (euchromatic histone lysine methyltransferase 2): Potency 17782.8 nM
- NPSR1 (neuropeptide S receptor 1): Potency 6309.6 nM

Compound: oxymetholone
